GNG11 (Homo sapiens): relations recorded in MSigDB transcription factor motif sets

GNG11 has its expression controlled by BPTF; ETS2; FOXO4; LEF1; MEF2A; SOX9.